Organism: Danio rerio
Source: Gene Ontology annotations
Aspect: molecular function
Evidence codes: IBA biological aspect of ancestor

Genes annotated directly (2):
- gnpat: enables, IBA
- gnpat2: enables, IBA

GO term: glycerone-phosphate O-acyltransferase activity
Catalysis of the reaction: acyl-CoA + glycerone phosphate = 1-acylglycerone 3-phosphate + CoA.
Identifier: GO:0016287
Parent terms: is a O-acetyltransferase activity
